Organism: Homo sapiens
Source: Alliance of Genome Resources disease annotations
Evidence codes: IAGP association of genotype and phenotype

Associated genes (1):
- GABRG2 (gamma-aminobutyric acid type A receptor subunit gamma2): implicated, IAGP

Disease: familial febrile seizures 8
A familial febrile seizures that has material basis in heterozygous mutation in the GABRG2 gene on chromosome 5q34.
Identifier: DOID:0111298
Synonyms: familial febrile convulsions 8; FEB8; GEFS+3 familial febrile seizures 8
Parent terms: is a familial febrile seizures
